Organism: Dictyostelium discoideum
Source: Gene Ontology annotations
Aspect: molecular function
Evidence codes: IBA biological aspect of ancestor

Genes annotated directly (1):
- adkB: enables, IBA

GO term: nucleoside triphosphate adenylate kinase activity
Catalysis of the reaction: nucleoside triphosphate + AMP = nucleoside diphosphate + ADP.
Identifier: GO:0046899
Synonyms: nucleoside triphosphate-adenosine monophosphate transphosphorylase activity; nucleoside-triphosphate-adenylate kinase activity
Parent terms: is a phosphotransferase activity, phosphate group as acceptor; is a nucleobase-containing compound kinase activity
